Organism: Aspergillus nidulans FGSC A4
Source: Gene Ontology annotations
Aspect: molecular function
Evidence codes: IBA biological aspect of ancestor; IEA electronic annotation

Genes annotated directly (1):
- ANIA_03642 (retromer subunit PEP8): enables, IEA

Genes annotated directly: enables, IBA (4):
ANIA_05195, ANIA_05463, ANIA_05915, ANIA_10407

Further genes annotated to more specific terms (2):
ANIA_00131, ANIA_05788

GO term: cargo receptor activity
Binding specifically to a substance (cargo) to deliver it to a transport vesicle. Cargo receptors span membranes (for instance the plasma membrane or the endoplasmic reticulum membrane), binding simultaneously to cargo molecules and coat adaptors, to efficiently recruit the cargo molecules to nascent vesicles.
Identifier: GO:0038024
Parent terms: is a molecular_function
Child terms with annotated genes: COPII receptor activity (2)
